GO term: positive regulation of oxidative phosphorylation
Species: Gallus gallus
Database: Gene Ontology annotations
Description: Any process that activates or increases the frequency, rate or extent of oxidative phosphorylation.
Identifier: GO:1903862
Synonyms: positive regulation of respiratory-chain phosphorylation; up regulation of oxidative phosphorylation; up regulation of respiratory-chain phosphorylation; up-regulation of oxidative phosphorylation; up-regulation of respiratory-chain phosphorylation; upregulation of oxidative phosphorylation
Parent terms: is a regulation of oxidative phosphorylation; is a positive regulation of cellular respiration
Regulates: positively regulates oxidative phosphorylation
Aspect: biological process
Evidence codes: IEA electronic annotation

Genes annotated directly (1):
- SIRT3 (sirtuin 3): involved in, IEA
